hsa-miR-193b-3p
Homo sapiens, Harmonizome dataset MiRTarBase microRNA Targets

Link: http://mirtarbase.mbc.nctu.edu.tw/php/detail.php?mirtid=MIRT000480
Set type: microRNA
Association: target gene-microRNA associations from low-throughput or high-throughput microRNA targeting studies
Measurement: association by data aggregation

Genes (776):
A4GALT, AAAS, AAMP, AARS1, ABCF2, ABI2, ABT1, ACACA, ACBD6, ACOT9, ACTG1, ACTN1, ACTN4, ACTR1A, ADARB1, ADCY9, ADI1, AGO1, AGPAT1, AHDC1, AHSA1, AHSA2P, AIMP2, AKAP13, AKR1C2,
AKT1, ALDH1A2, ALDH3A2, ALDH7A1, ALKBH4, AMACR, ANAPC1, ANKRD11, ANP32B, AP3M2, AP5M1, APCDD1, APEH, APOBEC3B, APOLD1, ARCN1, AREL1, ARHGAP11A, ARHGAP19, ARHGAP33, ARID1A, ARMC7, ASF1B, ASH1L, ASPM,
ASPNAT, ASXL1, ATAD2, ATAD3C, ATOH8, ATP13A2, ATP1A1, ATP5F1B, ATXN7L3, AUNIP, BAG6, BARD1, BASP1, BAZ1B, BCKDHA, BCL9L, BICD2, BICRA, BLM, BMAL2, BORA, BRCA1, BRCC3, BTRC, BUB1B,
C11orf24, C1QTNF2, C2CD2, C5, C9orf40, CAPN15, CAPNS1, CASC3, CASP9, CBS, CBX1, CCDC28A, CCDC32, CCDC77, CCNA2, CCND1, CCNY, CCP110, CCT2, CCT4, CDC20, CDC25A, CDC37, CDC42EP4, CDC6,
CDCA2, CDCA4, CDCA5, CDCA7, CDH1, CDK1, CDK12, CDK17, CDK4, CDK6, CDK8, CDK9, CDT1, CENPQ, CENPU, CEP128, CEP41, CEP44, CFL1, CHAF1B, CHCHD10, CHD4, CHDH, CHEK1, CHPF2,
CHST14, CHTF18, CHTOP, CIAO1, CIAPIN1, CIC, CKAP2L, CLIC4, CLSTN1, CMTR1, CNOT1, CNOT6, COL4A1, COPA, COPRS, COTL1, COX7C, CPAP, CRAMP1, CS, CTDP1, CTDSP2, CTDSPL2, CUL4A, CYFIP1,
CYTH1, DACT2, DAGLB, DAZAP1, DAZAP2, DBNL, DCAF7, DCPS, DDB1, DDX21, DENND4B, DHFRP1, DHX30, DHX37, DLEU2, DLX1, DNAJA1, DNAJA3, DNAJC11, DNAJC9, DNMT1, DNMT3A, DOK2, DONSON, DPH1,
DRC11, DRG2, DSCC1, DSN1, DUS1L, DUT, E2F1, E2F2, E2F6, EBNA1BP2, ECH1, ECT2, EEF2, EEFSEC, EFHD1, EFS, EFTUD2, EIF1, EIF3I, EIF3M, EIF4B, ELK3, ELMO2, ELOA, ELP3,
EMC1, EMC6, ENAH, ENDOD1, ENKD1, ENOX2, EP300, EPDR1, EPHA2, EPHX1, EPOP, EPPK1, EPRS1, ERFE, ERRFI1, ESD, ESPL1, ESR1, ESYT1, ESYT2, ETS1, EXO1, EXOSC10, EZH2, FAF1,
FAF2, FAM111A, FAM20B, FAM50A, FANCA, FANCD2, FANCE, FANCG, FANCI, FANCM, FARSB, FASN, FBXL18, FBXL19, FBXO5, FEN1, FGF11, FIRRM, FLNA, FOXC1, FUNDC2, G3BP1, GAREM2, GATAD2B, GBF1,
GCA, GCC2, GDI2, GEMIN4, GIGYF1, GIMAP2, GINS2, GINS3, GJB2, GLO1, GLUD1, GMNN, GMPPB, GMPR2, GOSR1, GPATCH11, GPI, GSS, H1-3, H1-4, H1-5, H2AC14, H2AC18, H3C10, H3C15,
H3C2, H3C4, HACD2, HACD3, HACE1, HACL2, HADHB, HASPIN, HAUS8, HCFC1, HDGF, HDHD5, HEATR3, HEATR6, HELLS, HERC1, HERC2, HHAT, HIF1AN, HM13, HMGB1, HMGCR, HNRNPAB, HNRNPH1, HNRNPL,
HNRNPM, HNRNPUL1, HP1BP3, HPRT1, HSBP1P2, HSP90AB1, HSPA1B, HSPA1L, HSPH1, HUWE1, HYOU1, IDI1, IL17RD, INKA2, INSIG1, INTS15, INTS5, IPO4, IPO8, IRAK1, IRS4, ISOC2, ITPKA, IWS1, JADE3,
JPT2, KANK2, KAT6A, KBTBD11, KCTD10, KIF11, KIF15, KIF1B, KIF22, KLHL22, KMT5A, KNTC1, KPNA2, KRAS, KREMEN1, KRT19, KXD1, KYAT1, LAMB1, LASP1, LCOR, LEF1, LETM1, LIN37, LMCD1,
LMNB1, LMNB2, LOC391247, LONP2, LOXL1, LPCAT1, LPGAT1, LRR1, LRRC40, LRRC8A, MAGEB2, MAP3K3, MAP7D3, MAPK1IP1L, MAPK8, MAPKAPK2, MARK2, MARS1, MAT2A, MAX, MAZ, MBTPS1, MCCC2, MCL1, MCM10,
MCM3, MCM4, MCM5, MCM6, MCM7, MCM8, MCRS1, MDH2, MEGF8, MELK, MEPCE, METTL13, METTL16, MFN2, MIB1, MND1, MORC4, MPST, MRPL32, MRPL4, MRPL42, MRPS9, MSANTD3, MSH6, MT-CO1,
MTFR2, MTHFD1, MTMR14, MTMR4, MTR, MXRA7, MYB, MYBBP1A, MYBL1, MYH14, MYH9, MYL12B, MYLK, MYO18A, MYO1D, MYO5A, NAGA, NCAPD2, NCAPG, NCAPH, NCAPH2, NCOA2, NDC80, NDST1, NDUFS6,
NEIL2, NF1, NF2, NFATC2IP, NFIA, NFKB2, NFKBIZ, NHLRC2, NLRP3, NMD3, NME4, NMT1, NOL6, NONO, NOSIP, NPM1, NPPC, NRARP, NSD2, NSDHL, NSF, NSG1, NSUN2, NT5C2, NT5C3B,
NT5DC3, NTAQ1, NUCB1, NUCB2, NUCKS1, NUCLEOLIN, NUP214, NUP37, NUP58, NUTF2, ODC1, OIP5, ORC6, PABPC1, PACSIN2, PAK2, PARP1, PARP16, PCLAF, PCNA, PCNT, PCYOX1L, PDHX, PDXDC1, PDXK,
PEF1, PEG10, PELP1, PEX11B, PFDN2, PFKP, PFN1, PGAM1, PHB2, PHETA2, PHF19, PHF8, PHLDA2, PHRF1, PIP4K2A, PIP4K2C, PIP5K1C, PITPNB, PITRM1, PKMYT1, PKN3, PLAU, PLEK2, PLIN3, PLS3,
PLXNC1, PM20D2, PMAIP1, POLA1, POLD1, POLE, POLE2, POLQ, POLR2C, PPA2, PPARGC1B, PRAP1, PRDX3, PRICKLE4, PRIM1, PRKCA, PRNP, PRPF19, PRPF31, PRPF40B, PRPF8, PRRC1, PRRC2A, PRRC2B, PSIP1,
PSMA7, PSMC3IP, PSMC5, PSRC1, PTDSS2, PTEN, PTGES2, PTK7, PTMS, PTPN11, PTPRG, PTRH2, PUS1, PXYLP1, QTRT2, RAB35, RAB5C, RABGGTB, RAC2, RACGAP1, RAD51, RAPGEF1, RASSF3, RASSF5, RAVER1,
RB1CC1, RBBP5, RBM4B, RBM8A, RCC1, RECQL4, REEP4, REPS1, RFC4, RFC5, RFLNB, RHOV, RMDN3, RMI1, RNF115, RPL12, RPL22, RPL23A, RPL26, RPL27A, RPL7L1, RPL8, RPL9, RPS10, RPS18,
RPS3, RPS6KA1, RRM2, RSF1, RSL1D1, RTKN2, RTL10, RUSC1, RUSF1, RUVBL1, S100A14, S100A16, SARS2, SCAMP4, SCLY, SCO1, SCRIB, SEC23A, SEC31A, SEC61A1, SELENON, SEMA4C, SENP1, SEPHS1, SEPHS2,
SESN2, SF3A1, SF3B2, SF3B3, SFPQ, SFXN2, SGO1, SH3BP4, SH3BP5, SH3GL1, SHCBP1, SHMT1, SHMT2, SINHCAF, SIX1, SKA1, SKA3, SLC18B1, SLC1A5, SLC25A10, SLC25A15, SLC25A33, SLC30A1, SLC30A7, SLC35D2,
SLC35G1, SLC37A4, SLC38A2, SLC3A2, SLC7A5, SLC7A6, SMAD3, SMC3, SMCO4, SMG5, SNRK, SNRNP200, SNRNP70, SNRPB, SNRPD3, SNX18, SNX9, SOAT1, SOWAHC, SPAG9, SPC25, SPEN, SPRING1, SPTBN1, SPTBN2,
SRSF1, SSNA1, SSRP1, SSX2IP, STAG2, STARD7, STMN1, STRADB, STRIP1, STX16, STX7, SULF2, SUN1, SURF4, SYMPK, SYNE2, TACC1, TACC3, TAF9B, TANGO6, TAOK3, TBC1D1, TBC1D9B, TCFL5, TDP1,
TEAD2, TECR, TEDC2, TENM4, TERT, TFG, TGFBR3, THAP7, TICAM1, TICRR, TIGAR, TIMM50, TJP2, TK1, TLE4, TM7SF2, TM9SF3, TMBIM1, TMC8, TMED2, TMEM164, TMEM204, TMEM33, TMEM94, TMEM97,
TMTC1, TNFRSF21, TOLLIP, TOMM5, TOP2A, TPI1, TPX2, TRAK2, TRAP1, TRAPPC10, TRIM16L, TRIM28, TRIP12, TRIP13, TRMT2A, TRRAP, TSC1, TSEN34, TTLL12, TUBA1B, TUBB, TUBB3, TUBGCP6, TUT1, TWF1,
TXLNA, TXNL4A, TYMS, TYW3, UBE2C, UBE2Z, UBQLN2, UBR1, UBR7, UCHL1, UGP2, UNC5B, USP24, USP39, VAMP8, VASP, VAV2, VAV3, VCPIP1, WAPL, WDR12, WDR36, WDR62, WNK1, WWTR1,
XPO1, XPO7, XRCC1, XRCC6, YARS1, YBX3, YDJC, YIPF3, YIPF5, YWHAQ, YWHAZ, ZBTB43, ZBTB5, ZC3H7B, ZFYVE27, ZNF3, ZNF317, ZNF365, ZNF395, ZNF512B, ZNF618, ZNF71, ZNF814, ZNF823, ZWINT,
ZYX
